NONMMUG037360
Mus musculus, miEAA, NPInter mature

microRNAs (14):
- mmu-miR-6386
- mmu-miR-490-3p
- mmu-miR-299b-3p
- mmu-miR-299a-5p
- mmu-miR-10a-5p
- mmu-miR-7239-3p
- mmu-miR-378a-3p
- mmu-miR-10b-5p
- mmu-miR-6339
- mmu-miR-6394
- mmu-miR-532-5p
- mmu-miR-760-3p
- mmu-miR-139-5p
- mmu-miR-876-5p
